Organism: Homo sapiens
Source: Enrichr library Jensen TISSUES (part 1 of 2)
Set type: genes or proteins expressed in a tissue or cell type
Resource: http://tissues.jensenlab.org/

Genes (3623):
GBP7, AKTIP, BMP6, EIF4G2, GYPC, MBNL2, RTBDN, ZCCHC24, AKR1E2, NDUFC2, PRAF2, LTBR, UBE2E1, ASNS, GRPEL2, COL1A2, GAREM2, MT-ND6, PSAP, NFE2L2, MIMS2, CTDSP1, SINHCAF, WIPI2, PSMA1,
PER1, GEMIN5, NUP43, STAU1, GTF3C2, SLIRP, CALM2, DOCK3, IDH3B, DYNC1I1, UBA6, NDUFAF3, GRINA, IFFO1, ECH1, SPCS2, SARS1, PIWIL4, PLEC, SELENOF, DNAJC4, SNF8, METTL5, RHOB, KIFC3,
IFT81, CDV3, ZNF485, FKBP1C, NAT16, GNG3, LEPR, APOD, GTF2H5, RPL8, IGFBP6, LCLAT1, MAPKAPK2, PTRHD1, EIF2S1, WIPF1, TRIM8, ITGA5, MED13, CADM3, SATB1, ABCE1, TRIM44, CTSA, KIRREL2,
ADAMTS18, MACROH2A1, VAMP3, MRFAP1L1, HMBOX1, IMMT, TM6SF2, RAP1B, PRKACA, KLF2, TSPAN8, DCTN3, PSMD8, PRDX3, AKAP8, ZDHHC8, PRTFDC1, NDUFB2, RABAC1, ARHGAP33, CEP104, LRRK2, SOD2, PDCL3, SAP30BP,
CLTRN, APOL3, ABCA5, EVA1A, MPPED1, NOMO1, EEF1D, ARL3, EI24, HNRNPA0, NAPA, AMT, CDK5RAP3, MTCH1, POM121C, NUDT1, TIPE3, CTRC, FAH, PTCHD3, PCNA, RPS26, LUM, HS3ST2, COX7A2L,
SBNO1, DDX47, PJA2, KCNA6, BNIP3L, CYB5R2, EXOSC7, NXPH3, ERP44, DCTN2, 61E3, UBL3, ASIC4, PNMA1, C3, TTC14, VIM, S100A4, ATP5PF, PHLDA1, TSC22D1, UFC1, GJA1, ARMCX1, BLOC1S1,
SLC29A3, DDIT3, GFAP, SSR2, DUSP1, QKI, H2BW2, S100A11, MUC19, GABARAPL3, ZRANB2, FOXA3, VGF, SAMM50, FIBP, LYRM1, ATP2B4, NYAP2, NRN1, AEBP2, ZIC2, COG8, SEC16B, FYRD1, TPI1,
EPS8, SYNE2, DUSP6, PSMG1, SSRP1, SGK1, LMOD3, USB1, WBP2, RPL39, ZNG1F, CDKN1B, RAB5A, HTRA1, HSPE1, TTC23, RPGR, PLSCR4, MSL1, NOL4L, SRRM2, DAP3, MCC, NISCH, PRRX1,
FOXJ3, ASAH1, SERP2, YME1L1, UBE3D, CD109, SGSM2, DHRS3, TOMM7, ATP5IF1, TGFBR2, USP9X, XPO7, CNOT2, CCT6A, ZNF721, SUPV3L1, TRIOBP, PDGFRB, ARL6IP1, PPP1CB, NT5C3B, P4HTM, ADAM10, DUT,
SRSF2, CLTA, NAE1, PLEKHJ1, CCDC73, UBE2E2, RSRP1, ARHGDIB, ENY2, CAMLG, RPL11, ATOSA, SLC39A13, CENPL, SMARCD1, FAAP20, TMBIM6, GAS2, PSMD1, RSL24D1, COMMD2, JSRP1, LRRC4C, TMEM254, CARM1,
C1QTNF6, ZGRF1, CSTF2, TMEM176A, KLF16, TYW5, IMMP2L, PHACTR1, TMEM25, PPIH, MACF1, DMTN, XRCC1, CYB5B, CHMP5, YWHAB, IL22RA2, PIGK, ADAMTSL3, RCSD1, SLC3A2, TMEM92, C1S, DHX40, TLCD3B,
CCDC148, TCEANC2, ARCN1, H3-3A, SAMD11, MAP1LC3B2, GFER, NLGN1, SNRPF, TMC6, CISD1, SCNN1A, CYP4F12, ARHGEF10, ACAT2, CDC123, APLP2, LUC7L3, TNRC6A, ARHGAP45, GPX3, GKAP1, ABITRAM, DDOST, NUPR1,
GET4, ANKRD31, LAPTM4B, HIPK2, TMTC3, FAM32A, COPS8, DAZAP1, NBEAL1, RPS9, IER3IP1, CTBP2, GABARAP, LONP2, SNRNP27, RSPO2, ID2, CYSTM1, UQCRC1, TAB2, BACE1, H3-5, AP2S1, XRCC6, DHRS1,
H2AZ2, MGST2, SC5D, SUB1, TM9SF4, MRPS11, CALCB, SLC44A3, RPL37A, TSLIG3A, PLEKHG6, CD81, GFOD1, ADIPOR2, HDAC6, CCDC157, PEBP1, APP, IL18BP, C19orf53, RPS5, HSPB1, ZBTB44, EOMES, DCAF7,
MKNK2, RHBDD3, POLR2K, TWF2, WDR73, ZNF565, GSTZ1, HIGD1A, PPP1CC, LIPJ, CCNP, TSPYL5, ARTN, EIF4H, MYH7B, ZNF624, MYL9, ST8SIA6, MBP, IRF2BP1, CFAP58, SMTNL2, NAALADL2, REC114, BIN1,
SMPD4, HSPG2, TJP1, SMG5, KIAA1143, CLEC3B, ARFGAP3, VPS28, ZNF230, RPL24, CAPRIN2, PDXK, GATAD2B, DMGDH, TXNRD1, GRM4, IPO9, METTL14, SRSF5, NACC1, TMIE, H6PD, C12orf57, SLC28A1, SEMA4C,
OGA, FAM156A, CAVIN3, CTNND1, CHLSN, DAD1, TPM4, WDR82, UNC13A, TXN, GRHPR, TIGD5, CALM1, PARP1, PLEK2, YTHDF1, EIF4E2, NDUFS5, TNPO3, CLEC4F, PPP3CB, GAB4, TXNIP, BASP1, Q9UHT3,
RBM23, ACTA2, BHLHE40, DMKN, STARD3NL, ZNF384, FNBP4, ADPGK, UBR3, UBE2F, CEP128, ENC1, JCAD, MT4, ATP5MC2, NHP2, LDB2, CSN2, ZIC1, NANS, CRISPLD2, FN1, FYN, HNRNPC, RPA3,
CNP, MEPCE, MOAP1, NSF, DDRGK1, EIF3E, RPLP1, GNPDA1, AUP1, CCDC8, NINL, CADM1, AEBP1, UCMA, MAP2K5, RABL6, C5orf24, ANP32B, EFCAB13, SHARPIN, SPMIP4, PAPSS1, GNAS, ZNF30, EML6,
GDPD2, SLC66A2, TYROBP, SRGN, IK, NDUFB8, ABTB1, SLC25A22, KPNA6, NME7, SMIM29, BLCAP, ANKRD20A1, APOL1, FDFT1, EGFLAM, SETDB1, CSTF3, DAW1, ALDH18A1, SLC50A1, PRDX2, EPB41L2, SCG5, VCL,
EPB41L1, SNHG32, CCDC90B, MGP, TMEM18, FLYWCH2, ZDBF2, SCRG1, FERMT2, ITPK1, MIIP, GBP4, SCD5, TMEM126B, PPM1K, COL6A1, PPIL3, FKBP3, ZDHHC7, S100A5, TGOLN2, DGCR2, EIF5, PDAP1, RPL36AL,
RPS15A, KLF5, MDH2, CLEC18C, NBEA, SERF1A, BCR, ATOX1, STIP1, NXPE1, HNRNPM, CANT1, ZNHIT1, SYT13, CDC42BPA, SLC10A7, CRMP1, ARV1, IFNGR1, CBX7, TMEM44, NOSIP, GNB1, CCDC186, GIPC1,
CRCP, RPS6KA1, NPM1, COL28A1, TOMM20, PRADC1, CKAP5, MEGF9, PDE12, ENO2, ANKRD35, ZNF521, LRRIQ1, KAT6A, KIAA0319L, RPS16, AVIL, WDR45B, NUP50, UBE4B, NCLN, PHB2, HADHA, BRD7, SPARC,
CS, HNRNPA2B1, CCT7, PRICKLE4, LBX2, TSPYL1, LHFPL2, IVNS1ABP, CAP1, CYB5R5, POLR2B, MPC2, HNRNPH1, CABIN1, SERP1, SNRPA1, CEP57L1, SEPTIN5, GDF11, AHCY, ROCK1, CIC, RPS3, UBE2A, SEC61G,
RAMP1, DDX42, ARHGAP17, ADO, UBE2E3, CRTC3, LRRCC1, PLA2G2A, MSMO1, RPL21, MFSD2B, ATXN10, SPMIP5, MSN, DRG1, GDI2, CCER1, WNK4, MRPS5, PRSS48, AHNAK, CCDC85A, IGSF9, BSDC1, IFI16,
GNAQ, HADHB, NCOA4, RPL38, RSPH6A, AKR1B1, CCNY, HNF1B, SZRD1, PITHD1, COQ5, RTN3, LRIG1, CKAP4, RPS19, ARFGAP1, SCFD1, NRIP2, TMPRSS11A, ZC3H7A, NEDD8, ALK, PRKAG1, PKIG, RPL19,
SEC14L1, RPS6, VIRMA, PHF3, BBLN, DPYSL3, CHST2, METTL26, SNRPC, DNASE1, AZGP1, DCBLD1, HUWE1, HDAC8, PPM1A, SLC25A18, CIZ1, ARL5A, FEZ1, CFAP70, SPP1, TWIST1, SLC39A1, CEP85L, NGRN,
ESD, PAQR4, SLC26A7, MMS19, ENTREP3, RSPH4A, ITPRID2, SAP18, PSMB3, RFPL1, NT5C, CHD4, FBXL7, PSMA6, C6ORF50, SARAF, PSTK, FABP5, SECISBP2L, IFNGR2, ZFAND6, LCN8, DPY30, PLPPR2, FUBP3,
COX7A2, CLINT1, NDUFA11, ZFAND3, TLK2, HROB, ATP6V0C, PLCD1, DMWD, HSP90AA1, DMRT2, CMC2, CERKL, MYL10, CDH11, ANKRA2, AFG2A, PPIL4, CNGB3, RGS1, ISCU, SIRT3, BTBD1, USP5, TAF11,
MARK4, CMTR1, SBF2, REEP1, POLR2J, IGFBP4, FBXL5, C1RL, CDK2AP1, ENOSF1, RPLP0, CALCOCO1, MTHFS, CASC3, HDGFL1, UQCRH, LMBR1L, BPHL, ACTR1A, PRXL2B, ETFA, RPL27A, RSPH10B, ATPAF1, LRRC8D,
PDCD4, CYFIP2, AGPAT1, CRYAB, NFIC, CNOT1, DKK3, SNRPD3, MIDN, SF3B3, COLGALT1, ATP6V1A, USP14, MNMIP1, RXRA, SH3GL1, TERF2IP, CYSLTR2, NLRX1, DDX5, ARPC3, HLA-DPB1, NAP1L1, GGCT, DYNLRB1,
LARP4, SEL1L, FNTA, DMRTB1, HNRNPL, MRPL50, STIL, TMEM230, OLA1, CREB3L3, INO80, ATP5F1A, LENG1, KCTD1, DOHH, NUDT3, ATG13, COASY, PYGO1, ZNF146, ZNF670, CUBN, LONP1, TPP1, TSPY10,
SNRPB, NFU1, RHOQ, CCNDBP1, FRA10AC1, SUGCT, ITGAV, FSTL5, SLC22A9, C14orf39, SNAPIN, SACK1A, RBMXL3, SMARCE1, ACTR10, UBE2Q2, BCAT2, ATP8B4, HK1, PRRT3, ZNF563, NDRG4, LPAR1, PMPCB, GLO1,
LAMC2, FKBP1A, GNPTG, TCF4, SMARCC2, HNRNPD, STK32B, GCN1, ERV3-1, SLC26A9, ST13, ADSL, RAB1B, SSR4, RPS29, SUMO1, WASHC2A, TENT4A, YY1AP1, GNG5B, EIF2S2, PARL, HLA-DRA, UNC80, CRTAC1,
GOLPH3, ALDH1A1, DDB1, NUMB, AHSA1, BAP1, TBC1D9B, ZNF428, ATP6V0E1, RBPJ, ATP5F1E, IMP4, RACK1, NIFK, SETD3, SNU13, NAA10, CAV1, CETN3, P4HB, ZIM3, ARHGAP4, EIF4A3, ADD1, XKR8,
DHCR24, DNTTIP2, FBXL3, OXCT1, PATJ, SH3BP5, PACS1, AS3MT, APOE, CILK1, QDPR, COG6, FAT4, COX14, COL4A1, MED10, RNF4, STXBP1, SAA1, TNS3, CLIC4, PUM1, DFFA, SCRN3, APMAP,
ECE1, NDRG3, CREBL2, LVRN, AP3B1, ELMOD2, GINS2, COMMD8, HSF4, NAA20, C15orf61, CNBP, PRKAR2A, MED29, MRPS18B, HLA-DMB, SERBP1, GSTP1, GHITM, TPT1, RASA1, SHISA4, OGT, PUF60, FOXJ2,
NKAP, DHX16, ATP5PO, BAZ2A, TOMM34, CES2, UBN1, ARL13A, RPS19BP1, LEPROT, SLCO6A1, CENPH, PTGR1, TMX3, ATP11B, NGLY1, COL24A1, BMP7, RICTOR, MICOS13, SYCP3, KCNG4, CARHSP1, BRD4, ARPC1A,
PIGT, EIF1AX, TFRC, TXNL4A, ABRACL, TFPT, CNPY2, NEK7, PGBD2, HEMGN, NOB1, SNRPD2, RHOA, ZYX, FMR1, CBX3, TMSB4X, CMYA5, MGST1, YEATS4, GORASP2, CELF1, FAU, ZNF629, BAIAP2,
SPNS1, SUSD6, ANXA7, MAGEH1, RTKN, UBE2V2, DDX1, KRT8P11, PFDN4, LTAP1, EMC2, SLTM, YIPF6, MAGED2, IRS2, CUEDC2, LSM1, ARHGAP35, ACLY, TFAP4, HES1, PRKCI, YTHDC1, SPINT2, TM9SF2,
RNF103, INSIG1, MAPKAPK3, PSMD6, KCNH3, ZBTB4, GRIPAP1, TMT1A, TIMM8A, CGGBP1, SERF1B, HMGCL, NKAIN4, CAPN12, PGAM4, IL6ST, MRPL14, YWHAH, KRAS, PPT1, SLC8B1, GUK1, ALKBH4, SON, RBM38,
VMP1, GALNTL6, FOXJ1, ASAP3, ANGEL1, INPP5E, CDH2, CSNK1A1, MBNL1, RPS24, ISG15, PLK3, COL6A3, PSMF1, BRD3, COMP, DYNC1LI2, STEEP1, LMNTD1, PSMC6, TECPR1, TTC3, DHX15, CDK12, POLR2G,
MARCHF4, SEPTIN11, CTSF, UBC, HSPA5, LZIC, ATP6V0D1, DTD2, MATR3, RNF135, DYNLL1, YY1, SELENOK, BTG1, SPANXD, DYNLT1, BCL7C, AKAP13, ZNF462, CDH13, TBKBP1, DNM1, HSBP1, ARRDC1-AS1, ELOC,
KMT2E, MID1IP1, TPMT, TPD52L2, TRPV6, MRFAP1, UTP14C, MGAT1, RAB6B, PFKL, TSC1, FNBP1, TAF9, USP4, HDAC1, PNISR, YARS1, CYCS, GLUD2, COX7B, CEP19, FNBP1L, SHISA3, RRAGA, SDHAF4,
NOTCH3, URM1, FGFR1, DENR, PABPC4, SCD, CTSB, LRRC8A, ZNF75D, H2BC21, MRPL57, BAZ1B, WASF2, PPP2R1A, SCAF11, HDLBP, ARPC2, RO60, CSGALNACT2, MPP1, FRMD5, CD59, DYDC2, XPNPEP1, NUP93,
PRCP, NKTR, DDX18, HAX1, SH2B2, TSPAN3, TEX2, DNAJB6, HDAC2, MRPL52, METTL3, TIMP1, GOLM2, FKBP1B, GLOD4, CD151, CHCHD3, TMEM9B, SH2B3, ARMC6, BIRC6, HDHD5, BLTP3B, CUTA, EIF1,
TIMM21, RAB1A, CAPS2, MBTPS1, SNW1, NUDT12, CD68, QARS, GLDN, MAEA, ZNF236, ZNF562, OVOL3, SSBP2, PPP6R3, TXNL1, GTF2A2, RTN1, MSI1, DSTN, TMEM59, ITM2A, DPP9, DELE1, MACROH2A2,
WDR77, CREB3L1, GSN, NDE1, SCLT1, CYB5A, BRD9, POLR2L, SLC2A3, RTCB, FOLR2, YPEL5, PSMD2, RPL35A, TERT, ANKRD10, SRSF1, CAPZA2, C5orf15, NASP, MTIF3, GIT1, SOD1, NAPRT, CAB39,
ADAMTS15, LHX8, RBMS1, TXN2, ZNF83, LSM6, RRP1, RAB11FIP5, PI4KA, CRELD2, MICU1, LRP11, POGZ, SNCA, HOXC13, FSD1L, PRDX4, STAB2, DCLK3, ITGA9, TM4SF1, LAMC1, TMEM87A, REG3G, CCDC83,
AP2M1, TMEM70, KLF14, IGBP1, GLRX5, XPC, FAM120A, OTUD6B, PNKD, SPRYD3, ANKRD24, ZNF7, PLEKHG5, FBXO9, SRM, STX12, GADD45A, CROT, SERPINB6, PLCD3, SLC35A2, SETD2, TECRL, TRIM13, NOP2,
CDK2AP2, ACAT1, CD6, SLC39A10, VWA1, DTNBP1, CNIH4, ARFRP1, RPL30, CSMD3, NCKAP1, SLC41A1, KIF5B, RRS1, ATP13A3, FAM89B, HAT1, A1CF, LIMS4, PTTG1IP, ITIH2, YWHAE, RRBP1, PFDN5, GPI,
MRPL47, VCP, FABP2, C1orf56, WNT10B, GALNTL5, LENG8, PDCD10, SCPEP1, LILRA4, WARS1, CHMP3, RCN1, NEDD1, SERPINE2, TBC1D2, TNFRSF13B, CLIP3, RBIS, CRYGD, ADIPOR1, ASXL2, MISP, GOLGA3, VGLL4,
FDX1, KPNB1, AKIP1, VKORC1, KIF13A, OR5T3, PRDM9, POMGNT1, NUBPL, ITGAE, EIF3L, PJVK, ACTN1, KAT2A, EFHD2, MIS18BP1, ZMAT2, POLDIP3, ADIRF, MRPS26, RPL23, MFAP1, PPIG, DYNC1H1, MPHOSPH6,
MMP19, EWSR1, FAM174A, COL18A1, MAPRE1, EDRF1, LIPA, GTF3C1, FADS2, CSNK1E, FGD1, NDUFV2, RFTN2, SLC39A11, MISO1, COX5A, MAP7D1, PFKP, TIMM17B, ATP5MK, MIB1, UBE2L6, CLIC1, UQCRQ, TRAPPC14,
SRPK3, YEATS2, MITF, PYCR1, RCAN2, CTNNB1, CHID1, BCL11A, CDKN1A, ANK2, PARP4, CDRT15, NDUFV1, TRIM7, CRACDL, NDST1, NR3C1, LRP8, MAP1LC3B, HSD17B4, ITGA7, SOX10, ABHD17A, KDM2A, RPL27,
DGAT2L6, TANK, SIRT2, TGFBI, LANCL1, PTPN13, PLAAT3, CELF3, SRP14, GLS2, ERH, SPATA18, MIPOL1, NUF2, NOL6, DDX53, REEP3, SNRNP70, RUSC2, PTRH2, GPX1, ZBTB20, IBA57, TCEAL9, CDC50A,
AHNAK2, OSBPL8, HNRNPA3, FUT7, GRN, SEMA3G, CD53, ABHD18, KYNU, ATP6V1G1, BANF1, ACSL5, DDX54, CBX6, TPM2, USP6NL, PIH1D1, CASK, SNX25, SFRP2, IFNK, CREB3L2, OFD1, DHX30, KIF3B,
ATP6AP2, SUCO, PAGE3, PLAAT4, ZFP36L2, NDUFB1, ZNF385B, LUZP1, REM1, CALR, NRK, GTSF1L, AIMP1, EFCAB14, ALDH3A2, BTAF1, MPV17, STAG2, SRI, CHMP1A, CCDC25, TRAF4, UBE2D3, SPCS1, EXOC3L2,
CDC42SE2, GLI3, SLC30A8, SPTLC3, RETREG3, BTNL3, CCAR1, NXF1, REXO2, ALDH2, TXNDC11, ITGB1, TPD52, BUB3, CMTM6, CYB561D1, DCDC2, TRA2B, ANKRD42, HNRNPUL1, IMPA1, ERLEC1, MAPK8IP1, SCN3B, POLR1G,
PRR14, R3HDM4, CSRP1, ARPC5, SRSF9, PHKB, CCDC120, NCK2, TM9SF3, SEMA3F, SELENOW, ZSCAN18, COL5A3, LITAF, TARS3, CSDE1, CTDNEP1, CHCT1, HNRNPAB, TLE5, TALDO1, BRD2, CPAP, LAPTM5, SLC30A9,
UBL4A, AK7, UNC13C, PFN2, NDUFB7, STAT3, TAGLN, TIMMDC1, HEBP2, GSTO1, BRI3, NDUFA12, FAM171A1, SF1, BBS1, SLC39A6, FTO, SPATA20, PURA, TNKS, SELENOT, KAZN, CPT1B, GABRR2, DDX19B,
TBC1D5, FRG1, TIMM9, SYN1, RALBP1, PNRC1, PCP4, BBS2, C1D, AGT, EIF6, TRMT61A, EFTUD2, AFF4, FEM1C, PYM1, JADE1, LAMTOR5, NPC2, PUS7, PPP4R3B, PFN1, RBM25, PLEKHH2, FMN1,
SEPTIN10, ZNF503, RALB, GPBP1, RAB5C, PHF10, TNPO1, DNMBP, PLP1, TNFRSF10B, HSD17B12, RBMX2, CNOT7, RAD23B, LAPTM4A, RSAD1, LDHA, QRICH1, RNPEPL1, HAMP, GRAMD2A, CNPY3, MPV17L2, TRIP6, SNRPA,
LIN28B, SAMD10, TMEM203, ZNF605, ATOH8, LHFPL6, BEX3, SUCLG1, CFAP36, CSTPP1, NOL7, COL4A2, FBRS, UBAP2L, ALKBH1, NIN, RPL28, MRPL35, FLNB, CLCN7, VAMP1, TRIM16L, RBBP8NL, HDAC3, CCT5,
BECN1, SPOCK1, ZNF680, AKAP12, SLC1A5, SPAG7, ATF4, CDNF, SPG7, DRAM2, SUMF2, ZFP36, DENND5A, ZFAND4, EIF5B, TGM7, PIANP, ZNF579, PTPRA, NSA2, RANBP6, RNF44, MND1, NARF, NDUFS2,
PIPOX, TAPT1, GTF3C4, PIGR, CELF4, AKIRIN2, ADAMTS19, ZNF692, RTL6, SLF1, ANKAR, MYLK, RNF122, SRRM1, DHX32, NOL9, FLOT2, SPOCK2, KRTAP4-2, TLE1, MKNK1, PSMD7, SHC1, METTL9, PLD2,
NDUFC1, C1orf52, POMP, ANKS1A, PLEKHO2, UBE4A, ALG5, MTARC1, SP3, S100A13, RHNO1, SDHC, NCSTN, SERPINA3, PDXDC1, PAM, EHD4, KIF5C, PER2, FAM3C, SLC71A2, TMEM109, ZNF607, HMGN3, YIPF2,
GPX4, TAOK1, MZB1, PLEKHM2, RPL34, CNOT9, CST3, ZNF791, PTOV1, SERHL2, FAM193B, TNS1, MXI1, RWDD1, CRY2, C1orf122, BABAM1, PSMG2, RBM39, CDHR3, ASB8, NES, PLPP3, RPS17, PTPN11,
RBM26, CDC42, C1orf87, PAXBP1, TMEM14A, UBE2C, GPN3, TRIM16, ZNF594, ATP6AP1, IQGAP1, FKBP8, MAT2B, PCBP4, H2AC21, RPS20, ETV7, SST, RASEF, SAFB2, MYG1, HNRNPU, RNF5, CMPK1, LRP10,
NDUFA9, NUTM2F, BTF3L4, MRPS25, FUT8, FAM107A, TET2, ZC3H15, PPIB, CDIPT, WNT3A, PLPPR5, PDIA3, WWC2, SSU72, ARHGAP21, FOXN3, CLTC, KLK1, MTDH, RBM17, TMEM165, H3-3B, ZNF581, PSMA5,
UBE2Z, SLC40A1, FAM168A, PCNP, JTB, PICALM, MRPL24, DGKE, SLC25A47, EIF3F, RMDN2, ACAA1, AC115618, UPK3B, RSPH1, ULK4, MYO10, INO80B, TET3, FASTK, PRMT1, ATP10B, MRPL23, CTNS, CMPK2,
PHF24, PAQR6, MMGT1, LRCH4, ATP9A, CNTNAP1, BCAP31, MTM1, FBXO16, FMOD, NNMT, ELP3, RBM8A, SLC38A10, TMEM50B, CKS2, HPCAL1, GALNT11, NNAT, DPH1, GON7, DEPP1, NRDC, SGIP1, ITGAL,
SART1, HLCS, SETD9, GADD45B, DYNLT2, ADCY5, LSM7, RNASE1, STX10, MSH5, EEIG1, NDUFB11, NBL1, SPTBN1, ADRA2C, NUBP2, VPS39, TRIR, CFD, CYGB, FAM43B, MAOA, PAFAH1B1, ITGA6, CLCN3

Set: Spinal_ganglion
